# magnocellular nucleus

Organism: Mus musculus
Source: Alliance of Genome Resources curated wild-type expression
Aspect: anatomical structure

Genes expressed here (2):
- Rxfp3 (relaxin family peptide receptor 3): (TS28, RNA in situ) PMID:15351514
- Trerf1 (transcriptional regulating factor 1): (TS28, RNA in situ) PMID:12556907

Identifier: EMAPA:37666
Parent terms: part of bed nucleus of stria terminalis anterior part
